GO term: hexokinase activity
Species: Homo sapiens
Database: Gene Ontology annotations
Description: Catalysis of the reaction: ATP + D-hexose = ADP + D-hexose 6-phosphate.
Identifier: GO:0004396
Parent terms: is a phosphotransferase activity, alcohol group as acceptor; is a carbohydrate kinase activity
Child terms with annotated genes: glucokinase activity (5); fructokinase activity (5); mannokinase activity (4)
Aspect: molecular function
Evidence codes: EXP inferred from experiment; IDA direct assay; IEA electronic annotation; IMP mutant phenotype; TAS traceable author statement

Genes annotated directly (5):
- GCK (glucokinase): enables, EXP PMID:11916951; EXP PMID:15277402; EXP PMID:17082186; EXP PMID:18322640; 4 more
- HK1 (hexokinase 1): enables, EXP PMID:1637300; IMP PMID:27374331; TAS PMID:3207429; IEA
- HK3 (hexokinase 3): enables, IDA PMID:8717435; IEA
- HKDC1 (hexokinase domain containing 1): enables, EXP PMID:30517626; IEA
- HK2 (hexokinase 2): enables, EXP PMID:23185017; IDA PMID:26985301; EXP PMID:29298880; TAS PMID:9278438; 1 more

Further genes annotated to more specific terms (1):
- POMK (protein O-mannose kinase)
